Organism: Homo sapiens
Source: Harmonizome dataset GO Molecular Function Annotations 2023
Set type: molecular function
Association: gene-molecular function associations from curated gene annotations
Measurement: association by literature curation

Genes (33):
USP47 USP15 YOD1 USP9X USP44 USP28 USP30 USP25 SUMO1 USP7 SENP1 UFSP2 UCHL3 COPS4 SENP5 ZRANB1 HINT1 USP18 USP21 SENP3 STAMBP OTUD5 OTULINL USPL1 COPS5
OTUB1 USP43 ATG4B ATG4A DESI1 SENP8 USP50 USP48

Gene list: ubiquitin-like protein peptidase activity
Catalysis of the hydrolysis of peptide or isopeptide bonds within small proteins such as ubiquitin or ubiquitin-like proteins (e.g. APG8, ISG15, NEDD8, SUMO), or between the small protein and a larger protein to which it has been conjugated. (Gene Ontology, GO_0019783)
Link: http://amigo.geneontology.org/amigo/term/GO:0019783
